Organism: Gallus gallus
Source: Gene Ontology annotations
Aspect: biological process
Evidence codes: IBA biological aspect of ancestor; IEA electronic annotation

Genes annotated directly (1):
- HGF: involved in, IBA; IEA

Genes annotated directly: involved in, IEA (6):
BCAR1, MET, NRP1, PAK1, RAC1, STMN1

GO term: hepatocyte growth factor receptor signaling pathway
The series of molecular signals initiated by a ligand binding to a hepatocyte growth factor receptor, and ending with the regulation of a downstream cellular process, e.g. transcription.
Identifier: GO:0048012
Synonyms: HGF receptor signaling pathway; HGF receptor signalling pathway
Parent terms: is a cell surface receptor protein tyrosine kinase signaling pathway
